CD99L2
Homo sapiens, miEAA, miRTarBase mature

microRNAs (6):
hsa-miR-335-5p, hsa-miR-4722-3p, hsa-miR-7150, hsa-miR-4796-5p, hsa-miR-6727-3p, hsa-miR-3064-3p
